Organism: Homo sapiens
Source: Enrichr library DepMap WG CRISPR Screens Sanger CellLines 2019
Set type: genes whose CRISPR knockout reduces the fitness of a cancer cell line
Resource: https://depmap.org/

Genes (299):
ABHD17A, ACIN1, ACTR3, ADAR, ADH5, AIRIM, AK4, AMY1B, ANXA8L1, APBA2, APOOL, ARFGEF1, ARFRP1, ARHGAP11A, ARMC10, ARPC2, ATAD3A, ATP5F1B, ATP5F1C, ATP5PB, ATP5PF, ATP5PO, B4GALT7, BAP1, BDP1,
BRPF1, BTAF1, BTBD7, BTF3, BTF3L4, BZW1, C19orf53, C3orf38, CCAR1, CCDC137, CCNL1, CDC25B, CDK6, CDS2, CELSR2, CEP192, CFLAR, CLEC18C, CMC1, CNOT1, COG1, COXFA4, CRIPTO, CSK, CSTF1,
DCLRE1B, DCTN4, DDTL, DDX19A, DDX42, DDX55, DEFB103B, DEFB114, DIAPH3, DNAJA1, DNAJC19, DNAJC9, DPAGT1, DPCD, DYNLL1, EAF1, EAPP, ECH1, EIF4B, EIF4G1, ENDOG, ETFRF1, EXOC5, EXOSC1, EXT1,
EXT2, EXTL3, FAHD2B, FAM204A, FAM25A, FANCM, FECH, FERMT2, FGFR1, FTSJ3, GABARAP, GABPB1, GAR1, GFER, GLRX5, GPHRA, GPR61, GPX4, GSTA5, GTF2H2, GTF2H4, GTF3C4, H2AB1, H2AB3, H2AC12,
H2AC19, H3-3B, HAP1, HAPLN2, HEATR3, HIKESHI, HIRA, HNRNPA2B1, HSBP1, HSCB, HUWE1, IER3IP1, IGLON5, IL9R, INTS12, IPO7, ITGAV, ITGB5, ITM2B, JTB, KCNJ9, KLC2, KLF16, KPNA4, KRT86,
KRTAP10-9, KRTAP4-8, KRTAP5-3, KRTAP5-8, KRTAP9-6, LAGE3, LCE5A, LCN15, LDB1, LGALS9, LIMS4, LSM10, MAD2L1BP, MARS2, MCTS1, MDM2, MDM4, MED26, METAP2, MIS18BP1, MIX23, MOB4, MORF4L1, MRGBP, MRPL10,
MRPL17, MRPL38, MRPL50, MRPL55, MRPS28, MRPS34, MRPS5, MSH2, MTIF2, MYH9, MYL12A, NAA25, NAF1, NAIP, NBAS, NBPF4, NCKAP1, NDUFAB1, NDUFB1, NELFA, NOLC1, NOP2, NOP53, NOP9, NRBF2,
NUP35, OBP2B, OCIAD1, OSBP, PA2G4, PAF1, PAPOLA, PDCD2, PDCL, PFDN1, PIN4, PINX1, POLR1E, POLR1G, POT1, POTEG, PPAN-P2RY11, PPP1CA, PRAC1, PRDX4, PRKAR1A, PRP4K, PSMC5, PSMD8, PTMA,
PTPA, PUM3, QRSL1, RAB1A, RAB1B, RASA4B, RFPL4A, RILP, RNF103-CHMP3, RNF4, RPL22L1, RPL26L1, RPP25L, RPS19BP1, RRAGA, RSPH10B, RTCB, RTEL1, RTTN, SACK1E, SAR1A, SART1, SASS6, SCGB1C1, SCYL1,
SEC63, SHQ1, SKA3, SLC25A38, SLC25A5, SOCS3, SRF, SRP72, SRSF6, STK11, SUMO1, SURF2, SURF6, SVBP, TAF1D, TAF2, TAF8, TBL1XR1, TCERG1, TEKT4, TGFBR2, TIMCC, TMEM126B, TMEM258, TOMM20,
TOR1AIP2, TPRKB, TRA2B, TRAPPC13, TRIM37, TRIM46, TTF2, TVP23C-CDRT4, TYRO3, UBA6, UBAP2L, UBIAD1, UFC1, UFL1, UNC50, UPK3BL1, UQCRH, USP1, USP36, USP7, USP8, VCX2, VDAC3, VHL, VOPP1,
VPS16, VRK1, VTI1B, WAC, WDR48, WDR89, WWTR1, XYLT2, YARS2, YIPF3, YWHAE, YWHAZ, YY1, ZCRB1, ZFP36L1, ZMAT2, ZNF141, ZNF285, ZNF468, ZNF574, ZNF593, ZNF705D, ZNHIT3, ZNHIT6

Gene list: A-172
